chemical compound accumulation: decreased (1-phosphatidyl-1D-myo-inositol 3,5-bisphosphate)
Saccharomyces cerevisiae S288C, Saccharomyces Genome Database phenotype annotations

Parent terms: is a chemical compound accumulation: decreased

Genes whose perturbation gives this phenotype (4):
- FAB1 (1-phosphatidylinositol-3-phosphate 5-kinase): conditional, classical genetics, permissive temperature (22°C) | hyperosmotic shock (0.9 M Na, reduced 7-fold relative to wt PMID:9763421; reduction of function, classical genetics, hyperosmotic shock (0.9 M NaCl), reduced 9-fold relative to wt PMID:9763421; conditional, classical genetics, elevated temperature (38°C) | hyperosmotic shock (1.1 M NaCl, no stimulation relative to 10-20 fold increase in wt PMID:9811604; 2 more
- FIG4 (phosphatidylinositol-3,5-bisphosphate 5-phosphatase): null, classical genetics, sodium chloride (0.9M), significant reduction in the levels of PI3,5P2 relative to wt after hyperosmotic shock PMID:16492811; reduction of function, classical genetics, sodium chloride (0.45M), >50% defect in the elevation of PI3,5P2 following hyperosmotic shock PMID:17572665
- VAC14 (Vac14p): null, classical genetics, sodium chloride (0.9M), significant reduction in the levels of PI3,5P2 relative to wt after hyperosmotic shock PMID:16492811
- VAC7 (Vac7p): null, classical genetics, sodium chloride (0.9M), significant reduction in the levels of PI3,5P2 relative to wt after hyperosmotic shock PMID:16492811
